Organism: Homo sapiens
Source: Harmonizome dataset NURSA Protein Complexes
Set type: protein complex
Association: protein-protein complex associations by identification of protein in complex recovered using IP-MS
Measurement: protein complex by immuno-precipitation followed by mass spectrometry

Genes (176):
SF3B1, POLR2H, CCAR2, TNPO2, TLN1, SMC2, DLST, ARHGAP27, USO1, AP2B1, UBA52, CNOT6L, TOP2A, CLASP1, DICER1, TGFB2, DDX3X, KNOP1, CKAP5, SFPQ, KIF11, ACTG2, MTA2, TRIP13, HCFC1,
NUCLEOLIN, ARFGAP2, WAPL, RIF1, HEATR1, DAXX, HSPA2, SMN1, DDX19A, URI1, POLR2E, CCAR1, HOOK2, HDAC1, DDX42, ARHGEF1, MORC2, WDR90, TRIM33, TUBA4A, CDC5L, CHTF18, MAD1L1, NDRG1, C4B,
RFC2, POLR1C, DENND2C, CCT2, HSPA6, PRPH, GEMIN4, PCBP1, XPO1, TARDBP, TUBB2A, GCN1, RPL11, TRIM28, MTA3, EXOSC6, MYH9, HNRNPM, PTBP1, NFKB2, SHOC2, HNRNPK, DSG1, CCT3, PHGDH,
TUBB, TUBB4B, RPS8, DDX39A, MKI67, MAST3, DRG1, CFAP251, HSPA1B, RPAP3, WTAP, CCT5, DIAPH1, SP1, NIBAN2, CNOT1, DDX5, PCBP3, PGAM5, EIF4A2, HSP90AB1, POLR3C, MATR3, PSMB5, MOCOS,
HSPA5, GTF2IRD2B, HSPA1L, DNM1L, PFKP, DHX15, GTF2I, TMPO, EEF1A1, ZBTB21, GEMIN5, FHL3, TFIP11, CCT8, SMARCE1, NCBP1, CLASP2, HSPA8, DDX20, PCBP2, HUWE1, SLC4A1, HSPB1, KIF2C, U2SURP,
DMAP1, FNBP4, IQGAP1, EEF1A2, RFC4, ZMYM6, TBC1D15, RACGAP1, SMARCAD1, PUF60, PLOD1, VIM, RFC5, EIF4A3, TCN1, DSP, RBBP7, API5, PDXDC1, POLDIP3, SBNO1, HNRNPU, ELAVL1, OXSR1, RBM15,
TJP1, SYMPK, DDB1, NAT10, NUP153, SMC1A, GABRE, PARP1, NUMA1, TUBA3E, ARHGEF2, EIF4A1, RUVBL2, PDS5A, RANGAP1, WRNIP1, TRIM24, HSP90AA1, RUVBL1, TUBB6, ZMYM3, PBRM1, GATAD2B, DDX3Y, TUBA1C,
DDX17

Gene set: BL7552 (DICER1)
